absent brain ventricles
Mus musculus, Mouse Genome Informatics, Mammalian Phenotype annotations of single-gene genotypes

absence of one or more of the four communicating cavities within the brain that are continuous with the central canal of the spinal cord

Identifier: MP:0012677
Synonyms: absent cerebral ventricles; cerebral ventricular agenesis
Parent terms: is a abnormal brain ventricle morphology

Genes whose perturbation gives this phenotype (2):
- Vcl (vinculin): Vcl<tm1Eda>/Vcl<tm1Eda> PMID:9486805; Vcl<tm1.1Whz>/Vcl<tm1.1Whz> PMID:20644727
- Slc25a19 (solute carrier family 25 (mitochondrial thiamine pyrophosphate carrier), member 19): Slc25a19<tm1Mjl>/Slc25a19<tm1Mjl> PMID:17035501
